GO term: arylesterase activity
Species: Xenopus tropicalis
Database: Gene Ontology annotations
Description: Catalysis of the reaction: a phenyl acetate + H2O = a phenol + acetate.
Identifier: GO:0004064
Parent terms: is a carboxylic ester hydrolase activity
Aspect: molecular function
Evidence codes: IBA biological aspect of ancestor; IEA electronic annotation

Genes annotated directly (1):
- pon2 (paraoxonase 2): enables, IEA; IBA
